Phenotype: Axillary apocrine gland hypoplasia
Species: Homo sapiens
Database: Human Phenotype Ontology gene annotations
Description: Developmental hypoplasia of the apocrine sweat glands in the region of the axilla.
Identifier: HP:0007397
Parent terms: is a Aplasia/Hypoplasia of the sweat glands

Genes with this phenotype in their diseases (1):
- TBX3 (T-box transcription factor 3): ulnar-mammary syndrome (OMIM:181450)
